Transcription factor: AT5G02460 (part 3 of 6)
Species: Arabidopsis thaliana
Database: AGRIS AtRegNet

DAP-seq targets, PMID 27203113, continued:
AT3G02500, AT3G02510, AT3G02555, AT3G02590, AT3G02610, AT3G02620, AT3G02630, AT3G02640, AT3G02690, AT3G02700, AT3G02740, AT3G02750, AT3G02760, AT3G02770, AT3G02820, AT3G02880, AT3G02890, AT3G02910, AT3G02930, AT3G03000, AT3G03020, AT3G03100, AT3G03150, AT3G03170, AT3G03240,
AT3G03270, AT3G03290, AT3G03330, AT3G03341, AT3G03350, AT3G03370, AT3G03430, AT3G03440, AT3G03460, AT3G03500, AT3G03510, AT3G03550, AT3G03560, AT3G03580, AT3G03620, AT3G03670, AT3G03680, AT3G03700, AT3G03726, AT3G03770, AT3G03776, AT3G03790, AT3G03852, AT3G03855, AT3G03880,
AT3G03920, AT3G03940, AT3G03960, AT3G03970, AT3G04000, AT3G04020, AT3G04040, AT3G04050, AT3G04170, AT3G04250, AT3G04270, AT3G04300, AT3G04350, AT3G04390, AT3G04410, AT3G04445, AT3G04470, AT3G04490, AT3G04500, AT3G04545, AT3G04550, AT3G04590, AT3G04600, AT3G04660, AT3G04700,
AT3G04721, AT3G04840, AT3G04850, AT3G04855, AT3G04860, AT3G04903, AT3G04920, AT3G04960, AT3G04970, AT3G04990, AT3G05050, AT3G05110, AT3G05152, AT3G05155, AT3G05160, AT3G05165, AT3G05170, AT3G05190, AT3G05193, AT3G05220, AT3G05230, AT3G05270, AT3G05320, AT3G05327, AT3G05340,
AT3G05345, AT3G05390, AT3G05400, AT3G05410, AT3G05415, AT3G05440, AT3G05460, AT3G05470, AT3G05500, AT3G05525, AT3G05540, AT3G05570, AT3G05600, AT3G05602, AT3G05620, AT3G05640, AT3G05675, AT3G05700, AT3G05725, AT3G05727, AT3G05741, AT3G05760, AT3G05770, AT3G05858, AT3G05900,
AT3G05910, AT3G05936, AT3G05937, AT3G05940, AT3G05975, AT3G05980, AT3G06019, AT3G06035, AT3G06070, AT3G06090, AT3G06125, AT3G06130, AT3G06145, AT3G06150, AT3G06160, AT3G06180, AT3G06200, AT3G06240, AT3G06270, AT3G06280, AT3G06310, AT3G06330, AT3G06340, AT3G06390, AT3G06410,
AT3G06435, AT3G06450, AT3G06520, AT3G06530, AT3G06545, AT3G06590, AT3G06610, AT3G06620, AT3G06640, AT3G06660, AT3G06665, AT3G06670, AT3G06750, AT3G06760, AT3G06770, AT3G06778, AT3G06830, AT3G06840, AT3G06870, AT3G06880, AT3G06890, AT3G06920, AT3G06962, AT3G06995, AT3G07000,
AT3G07010, AT3G07025, AT3G07090, AT3G07110, AT3G07120, AT3G07150, AT3G07180, AT3G07200, AT3G07210, AT3G07230, AT3G07250, AT3G07260, AT3G07270, AT3G07274, AT3G07280, AT3G07290, AT3G07300, AT3G07310, AT3G07320, AT3G07340, AT3G07350, AT3G07380, AT3G07500, AT3G07510, AT3G07530,
AT3G07540, AT3G07565, AT3G07568, AT3G07620, AT3G07690, AT3G07700, AT3G07720, AT3G07760, AT3G07810, AT3G07820, AT3G07870, AT3G07890, AT3G07920, AT3G07930, AT3G07950, AT3G08020, AT3G08030, AT3G08490, AT3G08520, AT3G08570, AT3G08600, AT3G08610, AT3G08620, AT3G08630, AT3G08650,
AT3G08660, AT3G08670, AT3G08680, AT3G08762, AT3G08930, AT3G08947, AT3G08990, AT3G09010, AT3G09032, AT3G09040, AT3G09080, AT3G09085, AT3G09120, AT3G09140, AT3G09160, AT3G09360, AT3G09375, AT3G09385, AT3G09405, AT3G09430, AT3G09440, AT3G09505, AT3G09540, AT3G09735, AT3G09850,
AT3G09970, AT3G09975, AT3G09980, AT3G09990, AT3G10015, AT3G10040, AT3G10116, AT3G10120, AT3G10130, AT3G10180, AT3G10185, AT3G10190, AT3G10240, AT3G10260, AT3G10290, AT3G10330, AT3G10350, AT3G10460, AT3G10470, AT3G10526, AT3G10585, AT3G10610, AT3G10750, AT3G10760, AT3G10770,
AT3G10790, AT3G10845, AT3G10880, AT3G10915, AT3G10930, AT3G10950, AT3G10970, AT3G10986, AT3G10990, AT3G11000, AT3G11120, AT3G11130, AT3G11180, AT3G11210, AT3G11230, AT3G11250, AT3G11280, AT3G11310, AT3G11380, AT3G11385, AT3G11390, AT3G11402, AT3G11405, AT3G11420, AT3G11450,
AT3G11470, AT3G11490, AT3G11500, AT3G11560, AT3G11580, AT3G11590, AT3G11600, AT3G11640, AT3G11673, AT3G11680, AT3G11690, AT3G11760, AT3G11773, AT3G11830, AT3G11860, AT3G11880, AT3G11930, AT3G11960, AT3G11964, AT3G12010, AT3G12012, AT3G12020, AT3G12040, AT3G12130, AT3G12180,
AT3G12190, AT3G12210, AT3G12260, AT3G12320, AT3G12340, AT3G12345, AT3G12430, AT3G12470, AT3G12545, AT3G12640, AT3G12685, AT3G12730, AT3G12760, AT3G12835, AT3G12840, AT3G12870, AT3G12880, AT3G12900, AT3G12910, AT3G12915, AT3G12950, AT3G12965, AT3G12977, AT3G12981, AT3G13000,
AT3G13010, AT3G13020, AT3G13030, AT3G13062, AT3G13130, AT3G13190, AT3G13225, AT3G13227, AT3G13240, AT3G13250, AT3G13260, AT3G13275, AT3G13280, AT3G13310, AT3G13335, AT3G13350, AT3G13370, AT3G13404, AT3G13410, AT3G13430, AT3G13480, AT3G13500, AT3G13510, AT3G13525, AT3G13560,
AT3G13580, AT3G13594, AT3G13610, AT3G13624, AT3G13630, AT3G13650, AT3G13660, AT3G13662, AT3G13670, AT3G13700, AT3G13740, AT3G13760, AT3G13770, AT3G13800, AT3G13820, AT3G13830, AT3G13898, AT3G13900, AT3G13910, AT3G13930, AT3G13950, AT3G13980, AT3G13990, AT3G14100, AT3G14120,
AT3G14170, AT3G14172, AT3G14185, AT3G14190, AT3G14200, AT3G14205, AT3G14240, AT3G14250, AT3G14260, AT3G14280, AT3G14320, AT3G14360, AT3G14380, AT3G14390, AT3G14395, AT3G14410, AT3G14431, AT3G14480, AT3G14517, AT3G14580, AT3G14595, AT3G14700, AT3G14710, AT3G14730, AT3G14780,
AT3G14820, AT3G14830, AT3G14840, AT3G14855, AT3G14860, AT3G14870, AT3G14880, AT3G14890, AT3G14970, AT3G15010, AT3G15040, AT3G15080, AT3G15090, AT3G15120, AT3G15220, AT3G15240, AT3G15250, AT3G15260, AT3G15300, AT3G15330, AT3G15350, AT3G15351, AT3G15357, AT3G15380, AT3G15410,
AT3G15420, AT3G15430, AT3G15450, AT3G15460, AT3G15470, AT3G15480, AT3G15518, AT3G15530, AT3G15534, AT3G15578, AT3G15604, AT3G15610, AT3G15630, AT3G15650, AT3G15670, AT3G15680, AT3G15690, AT3G15720, AT3G15740, AT3G15770, AT3G15800, AT3G15860, AT3G15870, AT3G15890, AT3G15935,
AT3G15940, AT3G15980, AT3G16010, AT3G16020, AT3G16060, AT3G16070, AT3G16120, AT3G16180, AT3G16190, AT3G16210, AT3G16220, AT3G16230, AT3G16270, AT3G16280, AT3G16330, AT3G16350, AT3G16510, AT3G16530, AT3G16552, AT3G16560, AT3G16565, AT3G16580, AT3G16650, AT3G16660, AT3G16750,
AT3G16800, AT3G16820, AT3G16851, AT3G16880, AT3G16940, AT3G17060, AT3G17080, AT3G17100, AT3G17110, AT3G17120, AT3G17155, AT3G17190, AT3G17250, AT3G17261, AT3G17265, AT3G17270, AT3G17290, AT3G17340, AT3G17350, AT3G17365, AT3G17380, AT3G17400, AT3G17410, AT3G17490, AT3G17500,
AT3G17560, AT3G17570, AT3G17580, AT3G17715, AT3G17740, AT3G17750, AT3G17800, AT3G17830, AT3G17845, AT3G17850, AT3G17900, AT3G17920, AT3G17940, AT3G17950, AT3G18020, AT3G18050, AT3G18180, AT3G18210, AT3G18230, AT3G18250, AT3G18280, AT3G18300, AT3G18350, AT3G18430, AT3G18450,
AT3G18470, AT3G18500, AT3G18510, AT3G18535, AT3G18580, AT3G18640, AT3G18670, AT3G18700, AT3G18720, AT3G18770, AT3G18773, AT3G18777, AT3G18779, AT3G18870, AT3G18900, AT3G18930, AT3G18940, AT3G18950, AT3G19030, AT3G19035, AT3G19055, AT3G19085, AT3G19100, AT3G19230, AT3G19235,
AT3G19274, AT3G19300, AT3G19330, AT3G19340, AT3G19360, AT3G19370, AT3G19390, AT3G19460, AT3G19470, AT3G19500, AT3G19508, AT3G19515, AT3G19530, AT3G19540, AT3G19550, AT3G19560, AT3G19660, AT3G19663, AT3G19680, AT3G19790, AT3G19800, AT3G19850, AT3G19880, AT3G19890, AT3G19895,
AT3G19900, AT3G19940, AT3G20010, AT3G20015, AT3G20030, AT3G20155, AT3G20180, AT3G20200, AT3G20260, AT3G20300, AT3G20340, AT3G20362, AT3G20380, AT3G20390, AT3G20395, AT3G20430, AT3G20450, AT3G20460, AT3G20530, AT3G20541, AT3G20610, AT3G20620, AT3G20640, AT3G20650, AT3G20705,
AT3G20730, AT3G20760, AT3G20790, AT3G20800, AT3G20898, AT3G20930, AT3G20966, AT3G21040, AT3G21080, AT3G21100, AT3G21130, AT3G21140, AT3G21170, AT3G21215, AT3G21300, AT3G21310, AT3G21320, AT3G21330, AT3G21338, AT3G21360, AT3G21390, AT3G21410, AT3G21460, AT3G21480, AT3G21481,
AT3G21540, AT3G21570, AT3G21600, AT3G21610, AT3G21620, AT3G21650, AT3G21680, AT3G21690, AT3G21710, AT3G21755, AT3G21770, AT3G21810, AT3G21910, AT3G21920, AT3G21950, AT3G21970, AT3G22020, AT3G22022, AT3G22040, AT3G22050, AT3G22070, AT3G22072, AT3G22080, AT3G22100, AT3G22104,
AT3G22133, AT3G22136, AT3G22142, AT3G22150, AT3G22160, AT3G22183, AT3G22210, AT3G22220, AT3G22240, AT3G22260, AT3G22270, AT3G22290, AT3G22340, AT3G22345, AT3G22410, AT3G22415, AT3G22421, AT3G22436, AT3G22440, AT3G22490, AT3G22520, AT3G22530, AT3G22540, AT3G22550, AT3G22555,
AT3G22570, AT3G22580, AT3G22620, AT3G22660, AT3G22710, AT3G22723, AT3G22750, AT3G22800, AT3G22810, AT3G22850, AT3G22870, AT3G22910, AT3G22940, AT3G22961, AT3G22968, AT3G22970, AT3G22980, AT3G23040, AT3G23060, AT3G23080, AT3G23090, AT3G23145, AT3G23160, AT3G23170, AT3G23172,
AT3G23175, AT3G23190, AT3G23200, AT3G23245, AT3G23260, AT3G23270, AT3G23300, AT3G23310, AT3G23320, AT3G23325, AT3G23360, AT3G23370, AT3G23390, AT3G23420, AT3G23470, AT3G23480, AT3G23510, AT3G23530, AT3G23600, AT3G23605, AT3G23620, AT3G23633, AT3G23650, AT3G23690, AT3G23700,
AT3G23740, AT3G23760, AT3G23860, AT3G23870, AT3G23910, AT3G23930, AT3G23940, AT3G23960, AT3G23970, AT3G24040, AT3G24110, AT3G24130, AT3G24150, AT3G24180, AT3G24210, AT3G24230, AT3G24240, AT3G24250, AT3G24360, AT3G24420, AT3G24460, AT3G24465, AT3G24480, AT3G24490, AT3G24506,
AT3G24518, AT3G24530, AT3G24535, AT3G24542, AT3G24600, AT3G24610, AT3G24615, AT3G24640, AT3G24670, AT3G24680, AT3G24700, AT3G24740, AT3G24750, AT3G24760, AT3G24780, AT3G24790, AT3G24840, AT3G24929, AT3G25014, AT3G25030, AT3G25090, AT3G25130, AT3G25150, AT3G25160, AT3G25182,
AT3G25190, AT3G25200, AT3G25210, AT3G25233, AT3G25260, AT3G25290, AT3G25400, AT3G25430, AT3G25450, AT3G25470, AT3G25480, AT3G25485, AT3G25490, AT3G25495, AT3G25510, AT3G25570, AT3G25572, AT3G25573, AT3G25577, AT3G25580, AT3G25590, AT3G25597, AT3G25610, AT3G25630, AT3G25640,
AT3G25660, AT3G25670, AT3G25700, AT3G25719, AT3G25720, AT3G25725, AT3G25727, AT3G25750, AT3G25790, AT3G25795, AT3G25815, AT3G25840, AT3G25850, AT3G25870, AT3G25910, AT3G25990, AT3G26000, AT3G26020, AT3G26040, AT3G26080, AT3G26100, AT3G26115, AT3G26130, AT3G26140, AT3G26235,
AT3G26340, AT3G26350, AT3G26380, AT3G26430, AT3G26440, AT3G26450, AT3G26460, AT3G26470, AT3G26490, AT3G26510, AT3G26511, AT3G26530, AT3G26539, AT3G26561, AT3G26580, AT3G26590, AT3G26605, AT3G26610, AT3G26612, AT3G26670, AT3G26700, AT3G26742, AT3G26747, AT3G26750, AT3G26760,
AT3G26782, AT3G26800, AT3G26820, AT3G26872, AT3G26880, AT3G26890, AT3G26910, AT3G26934, AT3G26935, AT3G26950, AT3G27025, AT3G27027, AT3G27040, AT3G27050, AT3G27090, AT3G27100, AT3G27150, AT3G27180, AT3G27210, AT3G27220, AT3G27250, AT3G27283, AT3G27290, AT3G27320, AT3G27325,
AT3G27329, AT3G27330, AT3G27350, AT3G27360, AT3G27390, AT3G27400, AT3G27410, AT3G27420, AT3G27450, AT3G27470, AT3G27490, AT3G27540, AT3G27570, AT3G27610, AT3G27630, AT3G27700, AT3G27800, AT3G27809, AT3G27825, AT3G27860, AT3G27870, AT3G27883, AT3G27884, AT3G27886, AT3G27900,
AT3G27950, AT3G27968, AT3G27980, AT3G28005, AT3G28010, AT3G28020, AT3G28040, AT3G28110, AT3G28140, AT3G28153, AT3G28155, AT3G28157, AT3G28160, AT3G28193, AT3G28200, AT3G28220, AT3G28243, AT3G28260, AT3G28270, AT3G28280, AT3G28295, AT3G28310, AT3G28315, AT3G28320, AT3G28330,
AT3G28350, AT3G28370, AT3G28410, AT3G28420, AT3G28430, AT3G28440, AT3G28520, AT3G28530, AT3G28540, AT3G28550, AT3G28580, AT3G28600, AT3G28610, AT3G28611, AT3G28620, AT3G28640, AT3G28650, AT3G28660, AT3G28670, AT3G28680, AT3G28685, AT3G28690, AT3G28695, AT3G28700, AT3G28705,
AT3G28710, AT3G28715, AT3G28770, AT3G28780, AT3G28790, AT3G28800, AT3G28810, AT3G28820, AT3G28830, AT3G28840, AT3G28850, AT3G28855, AT3G28865, AT3G28870, AT3G28899, AT3G28915, AT3G28918, AT3G28923, AT3G28925, AT3G28940, AT3G28950, AT3G28955, AT3G28956, AT3G28958, AT3G28960,
AT3G28980, AT3G28985, AT3G29034, AT3G29036, AT3G29050, AT3G29060, AT3G29075, AT3G29077, AT3G29078, AT3G29080, AT3G29105, AT3G29110, AT3G29120, AT3G29130, AT3G29140, AT3G29152, AT3G29153, AT3G29170, AT3G29180, AT3G29187, AT3G29220, AT3G29255, AT3G29260, AT3G29265, AT3G29270,
AT3G29300, AT3G29305, AT3G29330, AT3G29410, AT3G29420, AT3G29430, AT3G29431, AT3G29440, AT3G29460, AT3G29470, AT3G29510, AT3G29515, AT3G29520, AT3G29570, AT3G29572, AT3G29577, AT3G29580, AT3G29595, AT3G29618, AT3G29620, AT3G29633, AT3G29634, AT3G29636, AT3G29638, AT3G29639,
AT3G29643, AT3G29647, AT3G29680, AT3G29690, AT3G29738, AT3G29760, AT3G29769, AT3G29771, AT3G29772, AT3G29773, AT3G29774, AT3G29779, AT3G29781, AT3G29792, AT3G29796, AT3G29797, AT3G29800, AT3G29805, AT3G29820, AT3G29830, AT3G29970, AT3G30120, AT3G30147, AT3G30150, AT3G30170,
AT3G30183, AT3G30187, AT3G30211, AT3G30212, AT3G30214, AT3G30216, AT3G30220, AT3G30230, AT3G30247, AT3G30250, AT3G30280, AT3G30300, AT3G30335, AT3G30345, AT3G30390, AT3G30391, AT3G30393, AT3G30400, AT3G30405, AT3G30410, AT3G30456, AT3G30510, AT3G30520, AT3G30580, AT3G30640,
AT3G30685, AT3G30690, AT3G30700, AT3G30703, AT3G30705, AT3G30708, AT3G30710, AT3G30712, AT3G30715, AT3G30718, AT3G30721, AT3G30724, AT3G30730, AT3G30733, AT3G30737, AT3G30742, AT3G30763, AT3G30778, AT3G30803, AT3G30819, AT3G30820, AT3G30831, AT3G30834, AT3G30837, AT3G30839,
AT3G30840, AT3G30841, AT3G30843, AT3G30849, AT3G30852, AT3G30859, AT3G30867, AT3G30875, AT3G30885, AT3G31310, AT3G31317, AT3G31365, AT3G31367, AT3G31370, AT3G31420, AT3G31425, AT3G31440, AT3G31450, AT3G31910, AT3G31915, AT3G31920, AT3G31960, AT3G32021, AT3G32023, AT3G32031,
AT3G32035, AT3G32036, AT3G32040, AT3G32047, AT3G32110, AT3G32115, AT3G32130, AT3G32160, AT3G32180, AT3G32360, AT3G32387, AT3G32389, AT3G32400, AT3G32445, AT3G32475, AT3G32894, AT3G32904, AT3G32914, AT3G32917, AT3G32925, AT3G32940, AT3G32980, AT3G33005, AT3G33055, AT3G33058,
AT3G33076, AT3G33080, AT3G33130, AT3G33148, AT3G33151, AT3G33163, AT3G33172, AT3G33187, AT3G33205, AT3G33293, AT3G33530, AT3G33545, AT3G33572, AT3G39230, AT3G41345, AT3G41761, AT3G41979, AT3G42054, AT3G42090, AT3G42110, AT3G42130, AT3G42140, AT3G42148, AT3G42160, AT3G42178,
AT3G42190, AT3G42203, AT3G42220, AT3G42240, AT3G42245, AT3G42251, AT3G42255, AT3G42280, AT3G42316, AT3G42353, AT3G42390, AT3G42472, AT3G42535, AT3G42542, AT3G42545, AT3G42550, AT3G42553, AT3G42565, AT3G42570, AT3G42590, AT3G42646, AT3G42650, AT3G42656, AT3G42660, AT3G42680,
AT3G42690, AT3G42700, AT3G42712, AT3G42713, AT3G42717, AT3G42727, AT3G42780, AT3G42791, AT3G42792, AT3G42794, AT3G42796, AT3G42803, AT3G42806, AT3G42830, AT3G42836, AT3G42850, AT3G42860, AT3G42940, AT3G42970, AT3G42990, AT3G43005, AT3G43020, AT3G43025, AT3G43090, AT3G43095,
AT3G43123, AT3G43128, AT3G43150, AT3G43170, AT3G43220, AT3G43240, AT3G43260, AT3G43270, AT3G43280, AT3G43291, AT3G43315, AT3G43352, AT3G43358, AT3G43402, AT3G43410, AT3G43420, AT3G43430, AT3G43431, AT3G43432, AT3G43436, AT3G43442, AT3G43444, AT3G43450, AT3G43470, AT3G43490,
AT3G43500, AT3G43521, AT3G43522, AT3G43524, AT3G43540, AT3G43546, AT3G43550, AT3G43570, AT3G43571, AT3G43572, AT3G43573, AT3G43575, AT3G43610, AT3G43620, AT3G43623, AT3G43635, AT3G43670, AT3G43690, AT3G43710, AT3G43715, AT3G43722, AT3G43730, AT3G43740, AT3G43750, AT3G43780,
AT3G43826, AT3G43832, AT3G43833, AT3G43840, AT3G43850, AT3G43870, AT3G43880, AT3G43890, AT3G43900, AT3G43960, AT3G43980, AT3G43990, AT3G44006, AT3G44010, AT3G44050, AT3G44070, AT3G44080, AT3G44090, AT3G44091, AT3G44093, AT3G44096, AT3G44117, AT3G44150, AT3G44160, AT3G44170,
AT3G44171, AT3G44220, AT3G44230, AT3G44235, AT3G44240, AT3G44245, AT3G44262, AT3G44274, AT3G44280, AT3G44325, AT3G44330, AT3G44370, AT3G44390, AT3G44400, AT3G44410, AT3G44420, AT3G44440, AT3G44450, AT3G44510, AT3G44516, AT3G44580, AT3G44590, AT3G44605, AT3G44610, AT3G44630,
AT3G44640, AT3G44690, AT3G44704, AT3G44705, AT3G44710, AT3G44716, AT3G44717, AT3G44740, AT3G44760, AT3G44780, AT3G44783, AT3G44790, AT3G44800, AT3G44810, AT3G44820, AT3G44830, AT3G44935, AT3G44940, AT3G44950, AT3G44955, AT3G44960, AT3G44970, AT3G44980, AT3G45070, AT3G45080,
AT3G45093, AT3G45120, AT3G45160, AT3G45180, AT3G45190, AT3G45200, AT3G45210, AT3G45230, AT3G45242, AT3G45243, AT3G45245, AT3G45248, AT3G45252, AT3G45256, AT3G45275, AT3G45285, AT3G45330, AT3G45390, AT3G45400, AT3G45420, AT3G45430, AT3G45443, AT3G45460, AT3G45480, AT3G45490,
AT3G45525, AT3G45540, AT3G45550, AT3G45555, AT3G45570, AT3G45580, AT3G45620, AT3G45630, AT3G45670, AT3G45673, AT3G45680, AT3G45720, AT3G45740, AT3G45750, AT3G45755, AT3G45760, AT3G45775, AT3G45800, AT3G45810, AT3G45820, AT3G45850, AT3G45851, AT3G45990, AT3G46086, AT3G46110,
AT3G46186, AT3G46190, AT3G46206, AT3G46220, AT3G46240, AT3G46260, AT3G46270, AT3G46280, AT3G46300, AT3G46310, AT3G46320, AT3G46340, AT3G46350, AT3G46360, AT3G46384, AT3G46420, AT3G46470, AT3G46480, AT3G46482, AT3G46490, AT3G46570, AT3G46585, AT3G46680, AT3G46690, AT3G46700,
AT3G46720, AT3G46730, AT3G46800, AT3G46810, AT3G46860, AT3G46875, AT3G46890, AT3G46901, AT3G46904, AT3G46910, AT3G46960, AT3G46990, AT3G47030, AT3G47050, AT3G47120, AT3G47130, AT3G47140, AT3G47150, AT3G47160, AT3G47190, AT3G47200, AT3G47210, AT3G47250, AT3G47280, AT3G47295,
AT3G47342, AT3G47370, AT3G47400, AT3G47490, AT3G47510, AT3G47570, AT3G47590, AT3G47610, AT3G47800, AT3G47875, AT3G47890, AT3G47910, AT3G47965, AT3G47980, AT3G48020, AT3G48030, AT3G48060, AT3G48131, AT3G48180, AT3G48185, AT3G48195, AT3G48205, AT3G48208, AT3G48220, AT3G48230,
AT3G48235, AT3G48237, AT3G48275, AT3G48344, AT3G48346, AT3G48370, AT3G48380, AT3G48390, AT3G48410, AT3G48420, AT3G48440, AT3G48480, AT3G48510, AT3G48515, AT3G48540, AT3G48550, AT3G48570, AT3G48660, AT3G48710, AT3G48745, AT3G48770, AT3G48840, AT3G48900, AT3G48940, AT3G48960,
AT3G48970, AT3G48980, AT3G49030, AT3G49040, AT3G49050, AT3G49060, AT3G49100, AT3G49115, AT3G49130, AT3G49140, AT3G49142, AT3G49150, AT3G49190, AT3G49200, AT3G49210, AT3G49220, AT3G49230, AT3G49270, AT3G49300, AT3G49305, AT3G49307, AT3G49340, AT3G49350, AT3G49400, AT3G49420,
AT3G49450, AT3G49480, AT3G49510, AT3G49520, AT3G49610, AT3G49630, AT3G49640, AT3G49650, AT3G49710, AT3G49720, AT3G49790, AT3G49796, AT3G49800, AT3G49810, AT3G49820, AT3G49890, AT3G49930, AT3G49950, AT3G50010, AT3G50020, AT3G50030, AT3G50040, AT3G50050, AT3G50090, AT3G50123,
AT3G50130, AT3G50150, AT3G50180, AT3G50190, AT3G50200, AT3G50250, AT3G50301, AT3G50320, AT3G50337, AT3G50340, AT3G50350, AT3G50376, AT3G50380, AT3G50390, AT3G50400, AT3G50505, AT3G50520, AT3G50540, AT3G50550, AT3G50560, AT3G50570, AT3G50610, AT3G50620, AT3G50640, AT3G50650,
AT3G50651, AT3G50665, AT3G50695, AT3G50710, AT3G50720, AT3G50730, AT3G50780, AT3G50800, AT3G50808, AT3G50810, AT3G50840, AT3G50845, AT3G50850, AT3G50880, AT3G50910, AT3G50940, AT3G51000, AT3G51057, AT3G51070, AT3G51075, AT3G51090, AT3G51130, AT3G51140, AT3G51150, AT3G51190,
AT3G51230, AT3G51270, AT3G51280, AT3G51290, AT3G51320, AT3G51340, AT3G51370, AT3G51470, AT3G51620, AT3G51632, AT3G51670, AT3G51710, AT3G51720, AT3G51730, AT3G51750, AT3G51870, AT3G51950, AT3G51980, AT3G52055, AT3G52130, AT3G52155, AT3G52240, AT3G52250, AT3G52260, AT3G52285,
AT3G52360, AT3G52440, AT3G52460, AT3G52470, AT3G52480, AT3G52490, AT3G52500, AT3G52510, AT3G52520, AT3G52527, AT3G52561, AT3G52580, AT3G52620, AT3G52640, AT3G52660, AT3G52700, AT3G52710, AT3G52740, AT3G52748, AT3G52790, AT3G52800, AT3G52870, AT3G52900, AT3G52905, AT3G52920,
AT3G52960, AT3G52990, AT3G53010, AT3G53065, AT3G53070, AT3G53100, AT3G53170, AT3G53190, AT3G53235, AT3G53250, AT3G53320, AT3G53330, AT3G53403, AT3G53440, AT3G53490, AT3G53550, AT3G53560, AT3G53600, AT3G53611, AT3G53668, AT3G53690, AT3G53820, AT3G53840, AT3G53850, AT3G53890,
AT3G53950, AT3G53960, AT3G53980, AT3G53990, AT3G54000, AT3G54070, AT3G54080, AT3G54120, AT3G54130, AT3G54160, AT3G54200, AT3G54210, AT3G54270, AT3G54290, AT3G54360, AT3G54390, AT3G54410, AT3G54440, AT3G54450, AT3G54470, AT3G54500, AT3G54550, AT3G54570, AT3G54630, AT3G54680,
AT3G54740, AT3G54750, AT3G54760, AT3G54780, AT3G54790, AT3G54804, AT3G54830, AT3G54925, AT3G54940, AT3G54970, AT3G55020, AT3G55050, AT3G55060, AT3G55070, AT3G55080, AT3G55180, AT3G55350, AT3G55410, AT3G55420, AT3G55430, AT3G55470, AT3G55520, AT3G55540, AT3G55550, AT3G55566,
AT3G55570, AT3G55590, AT3G55600, AT3G55640, AT3G55646, AT3G55650, AT3G55665, AT3G55670, AT3G55677, AT3G55720, AT3G55735, AT3G55780, AT3G55840, AT3G55860, AT3G55870, AT3G55890, AT3G55930, AT3G55940, AT3G55960, AT3G56050, AT3G56060, AT3G56160, AT3G56180, AT3G56200, AT3G56230,
AT3G56250, AT3G56275, AT3G56277, AT3G56370, AT3G56390, AT3G56408, AT3G56410, AT3G56430, AT3G56470, AT3G56480, AT3G56510, AT3G56520, AT3G56540, AT3G56570, AT3G56580, AT3G56590, AT3G56600, AT3G56610, AT3G56720, AT3G56730, AT3G56760, AT3G56770, AT3G56790, AT3G56810, AT3G56820,
AT3G56870, AT3G56880, AT3G56890, AT3G56930, AT3G57000, AT3G57010, AT3G57030, AT3G57110, AT3G57120, AT3G57160, AT3G57170, AT3G57200, AT3G57210, AT3G57220, AT3G57250, AT3G57280, AT3G57310, AT3G57320, AT3G57340, AT3G57360, AT3G57380, AT3G57400, AT3G57450, AT3G57460, AT3G57470,
AT3G57500, AT3G57570, AT3G57590, AT3G57600, AT3G57630, AT3G57640, AT3G57680, AT3G57710, AT3G57780, AT3G57785, AT3G57800, AT3G57820, AT3G57880, AT3G57900, AT3G57910, AT3G57930, AT3G57940, AT3G57950, AT3G57958, AT3G57965, AT3G57970, AT3G57990, AT3G58000, AT3G58020, AT3G58030,
AT3G58050, AT3G58060, AT3G58080, AT3G58110, AT3G58180, AT3G58193, AT3G58200, AT3G58210, AT3G58220, AT3G58240, AT3G58270, AT3G58290, AT3G58310, AT3G58320, AT3G58330, AT3G58380, AT3G58400, AT3G58420, AT3G58430, AT3G58450, AT3G58470, AT3G58560, AT3G58590, AT3G58600, AT3G58610,
AT3G58630, AT3G58640, AT3G58660, AT3G58670, AT3G58690, AT3G58720, AT3G58730, AT3G58760, AT3G58770, AT3G58800, AT3G58877, AT3G58880, AT3G58890, AT3G58900, AT3G58920, AT3G59000, AT3G59020, AT3G59040, AT3G59068, AT3G59070, AT3G59080, AT3G59110, AT3G59150, AT3G59190, AT3G59200,
AT3G59210, AT3G59230, AT3G59260, AT3G59300, AT3G59310, AT3G59320, AT3G59340, AT3G59350, AT3G59370, AT3G59415, AT3G59430, AT3G59440, AT3G59450, AT3G59460, AT3G59480, AT3G59500, AT3G59510, AT3G59540, AT3G59570, AT3G59580, AT3G59590, AT3G59610, AT3G59620, AT3G59640, AT3G59650,
AT3G59660, AT3G59670, AT3G59680, AT3G59720, AT3G59730, AT3G59740, AT3G59750, AT3G59765, AT3G59780, AT3G59800, AT3G59850, AT3G59880, AT3G59890, AT3G59910, AT3G59926, AT3G59930, AT3G59980, AT3G60040, AT3G60075, AT3G60080, AT3G60110, AT3G60150, AT3G60200, AT3G60210, AT3G60238,
AT3G60245, AT3G60260, AT3G60286, AT3G60310, AT3G60320, AT3G60340, AT3G60450, AT3G60490, AT3G60510, AT3G60520, AT3G60580, AT3G60590, AT3G60610, AT3G60670, AT3G60680, AT3G60690, AT3G60700, AT3G60710, AT3G60730, AT3G60760, AT3G60790, AT3G60800, AT3G60850, AT3G60910, AT3G60920,
AT3G60980, AT3G61020, AT3G61160, AT3G61170, AT3G61185, AT3G61260, AT3G61270, AT3G61280, AT3G61310, AT3G61330, AT3G61389, AT3G61390, AT3G61410, AT3G61490, AT3G61560, AT3G61610, AT3G61660, AT3G61670, AT3G61690, AT3G61700, AT3G61723, AT3G61790, AT3G61820, AT3G61840, AT3G61898,
AT3G61900, AT3G61920, AT3G61930, AT3G61947, AT3G61950, AT3G61960, AT3G61962, AT3G62010, AT3G62040, AT3G62050, AT3G62060, AT3G62070, AT3G62080, AT3G62097, AT3G62120, AT3G62190, AT3G62200, AT3G62260, AT3G62270, AT3G62336, AT3G62360, AT3G62380, AT3G62400, AT3G62422, AT3G62455,
AT3G62460, AT3G62490, AT3G62499, AT3G62529, AT3G62560, AT3G62570, AT3G62580, AT3G62630, AT3G62790, AT3G62820, AT3G62870, AT3G62890, AT3G62900, AT3G62907, AT3G62920, AT3G62930, AT3G62960, AT3G62970, AT3G62988, AT3G63006, AT3G63020, AT3G63050, AT3G63070, AT3G63210, AT3G63230,
AT3G63233, AT3G63240, AT3G63320, AT3G63340, AT3G63360, AT3G63450, AT3G63460, AT3G66652, AT3G66654, AT4G00005, AT4G00070, AT4G00124, AT4G00130, AT4G00160, AT4G00165, AT4G00200, AT4G00250, AT4G00270, AT4G00305, AT4G00320, AT4G00356, AT4G00390, AT4G00467, AT4G00530, AT4G00560,
AT4G00580, AT4G00600, AT4G00670, AT4G00755, AT4G00780, AT4G00840, AT4G00872, AT4G00880, AT4G00890, AT4G00893, AT4G00905, AT4G00910, AT4G00920, AT4G00940, AT4G00955, AT4G00960, AT4G00975, AT4G01090, AT4G01110, AT4G01130, AT4G01150, AT4G01180, AT4G01230, AT4G01290, AT4G01330,
AT4G01410, AT4G01455, AT4G01460, AT4G01490, AT4G01505, AT4G01516, AT4G01533, AT4G01575, AT4G01580, AT4G01590, AT4G01610, AT4G01650, AT4G01670, AT4G01671, AT4G01740, AT4G01860, AT4G01895, AT4G01897, AT4G01960, AT4G01975, AT4G02005, AT4G02010, AT4G02030, AT4G02055, AT4G02090,
AT4G02100, AT4G02120, AT4G02140, AT4G02160, AT4G02170, AT4G02180, AT4G02200, AT4G02220, AT4G02310, AT4G02320, AT4G02325, AT4G02340, AT4G02370, AT4G02405, AT4G02410, AT4G02425, AT4G02450, AT4G02465, AT4G02480, AT4G02482, AT4G02489, AT4G02540, AT4G02580, AT4G02610, AT4G02630,
AT4G02660, AT4G02690, AT4G02715, AT4G02733, AT4G02760, AT4G02800, AT4G02830, AT4G02860, AT4G02880, AT4G02910, AT4G02930, AT4G02940, AT4G02950, AT4G03010, AT4G03020, AT4G03030, AT4G03038, AT4G03040, AT4G03063, AT4G03090, AT4G03113, AT4G03120, AT4G03140, AT4G03200, AT4G03230,
AT4G03260, AT4G03285, AT4G03290, AT4G03300, AT4G03340, AT4G03360, AT4G03364, AT4G03370, AT4G03376, AT4G03380, AT4G03420, AT4G03460, AT4G03480, AT4G03565, AT4G03566, AT4G03570, AT4G03580, AT4G03590, AT4G03610, AT4G03635, AT4G03695, AT4G03700, AT4G03811, AT4G03813, AT4G03816,
AT4G03823, AT4G03824, AT4G03827, AT4G03913, AT4G03916, AT4G03920, AT4G03923, AT4G03926, AT4G03950, AT4G04000, AT4G04180, AT4G04190, AT4G04200, AT4G04223, AT4G04255, AT4G04260, AT4G04290, AT4G04293, AT4G04315, AT4G04316, AT4G04320, AT4G04340, AT4G04360, AT4G04375, AT4G04390,
AT4G04405, AT4G04408, AT4G04423, AT4G04460, AT4G04525, AT4G04547, AT4G04580, AT4G04600, AT4G04601, AT4G04614, AT4G04630, AT4G04632, AT4G04635, AT4G04650, AT4G04655, AT4G04670, AT4G04680, AT4G04690, AT4G04693, AT4G04730, AT4G04745, AT4G04750, AT4G04760, AT4G04925, AT4G04953,
AT4G04957, AT4G04960, AT4G04972, AT4G04990, AT4G05018, AT4G05030, AT4G05060, AT4G05080, AT4G05150, AT4G05160, AT4G05170, AT4G05220, AT4G05260, AT4G05270, AT4G05497, AT4G05510, AT4G05523, AT4G05550, AT4G05575, AT4G05581, AT4G05590, AT4G05595, AT4G05616, AT4G05620, AT4G05631,
AT4G05632, AT4G06474, AT4G06477, AT4G06489, AT4G06491, AT4G06493, AT4G06508, AT4G06525, AT4G06529, AT4G06530, AT4G06533, AT4G06536, AT4G06537, AT4G06538, AT4G06548, AT4G06549, AT4G06553, AT4G06556, AT4G06557, AT4G06565, AT4G06571, AT4G06572, AT4G06583, AT4G06595, AT4G06598,
AT4G06599, AT4G06600, AT4G06612, AT4G06632, AT4G06636, AT4G06639, AT4G06641, AT4G06646, AT4G06670, AT4G06676, AT4G06688, AT4G06700, AT4G06748, AT4G06752, AT4G07031, AT4G07315, AT4G07330, AT4G07390, AT4G07408, AT4G07430, AT4G07480, AT4G07510, AT4G07515, AT4G07521, AT4G07524,
AT4G07540, AT4G07583, AT4G07662, AT4G07664, AT4G07666, AT4G07675, AT4G07693, AT4G07696, AT4G07706, AT4G07720, AT4G07740, AT4G07747, AT4G07760, AT4G07770, AT4G07780, AT4G07786, AT4G07790, AT4G07795, AT4G07800, AT4G07810, AT4G07820, AT4G07825, AT4G07841, AT4G07850, AT4G07890,
AT4G07896, AT4G07915, AT4G07932, AT4G07933, AT4G07939, AT4G07940, AT4G07945, AT4G07950, AT4G07967, AT4G07970, AT4G08022, AT4G08025, AT4G08033, AT4G08039, AT4G08056, AT4G08071, AT4G08072, AT4G08074, AT4G08076, AT4G08078, AT4G08090, AT4G08091, AT4G08096, AT4G08098, AT4G08110,
AT4G08115, AT4G08132, AT4G08134, AT4G08136, AT4G08140, AT4G08145, AT4G08151, AT4G08160, AT4G08170, AT4G08176, AT4G08190, AT4G08230, AT4G08262, AT4G08264, AT4G08275, AT4G08280, AT4G08310, AT4G08333, AT4G08340, AT4G08345, AT4G08347, AT4G08360, AT4G08370, AT4G08395, AT4G08406,
AT4G08410, AT4G08430, AT4G08450, AT4G08455, AT4G08460, AT4G08485, AT4G08490, AT4G08510, AT4G08520, AT4G08530, AT4G08540, AT4G08550, AT4G08555, AT4G08570, AT4G08593, AT4G08596, AT4G08610, AT4G08630, AT4G08640, AT4G08645, AT4G08650, AT4G08660, AT4G08690, AT4G08691, AT4G08692
